Disease: hyper IgE recurrent infection syndrome 4
Species: Xenopus tropicalis
Database: Alliance of Genome Resources disease annotations
Description: A hyper IgE syndrome that has material basis in homozygous mutation in the IL6ST gene on chromosome 5q11.
Identifier: DOID:0080596
Synonyms: HIES4
Parent terms: is a autosomal recessive disease; is a hyper IgE syndrome
Evidence codes: IEA electronic annotation

Associated genes (1):
- il6st (interleukin 6 cytokine family signal transducer): implicated via orthology, IEA based on IL6ST (Hsa)
